Organism: Schizosaccharomyces pombe
Source: PomBase single-locus phenotype annotations

Genes whose perturbation gives this phenotype (4):
- pvg1 (Golgi pyruvyl transferase Pvg1): pvg1delta (deletion, Substance quantification) PMID:23422075
- pvg2 (Golgi 4,6-pyruvylated galactose (PvGal) residue biosynthesis protein Pvg2): pvg2delta (deletion, Substance quantification) PMID:23422075
- pvg3 (galactosylxylosylprotein 3-beta-galactosyltransferase Pvg1): pvg3delta (deletion, Substance quantification) PMID:23422075
- pvg5 (Golgi 4,6-pyruvylated galactose (PvGal) residue biosynthesis protein Pvg5): pvg5delta (deletion, Substance quantification) PMID:23422075

Phenotype: pyruvylated galactose absent from cell
A cell phenotype observed in the vegetative growth phase of the life cycle in which the amount of 4,6-pyruvylated D-galactose (4,6-O-[(1R)-1-carboxyethylidene]-D-galactose) measured in a cell is too low to detect.
Identifier: FYPO:0002123
Synonyms: 4,6-O-[(1R)-1-carboxyethylidene]-D-galactose absent from cell; 4,6-pyruvylated D-galactose absent from cell; PvGal absent from cell; pyruvylated galactose absent from cell during vegetative growth
Parent terms: is a substance absent from cell during vegetative growth
